Alexander disease
Homo sapiens, Rat Genome Database disease ontology annotations

A leukodystrophy that is characterized by the destruction of white matter and the formation of Rosenthal fibers consisting of abnormal clumps of protein that accumulate in astrocytes.

Identifier: DOID:4252
Synonyms: Alexander's disease; Alexanders disease; Alexanders Leukodystrophy; ALXDRD; Demyelinogenic Leukodystrophy; dysmyelinogenic leukodystrophy
Parent terms: is a autosomal dominant disease; is a leukodystrophy; is a Nervous System Heredodegenerative Disorders
Evidence codes: EXP inferred from experiment; IAGP association of genotype and phenotype; ISS sequence or structural similarity

Genes annotated directly (1):
- GFAP (glial fibrillary acidic protein): EXP from CTD PMID:31484723; IAGP from ClinVar; IAGP from OMIM; 36 more
